Organism: Caenorhabditis elegans
Source: WormBase phenotype annotations

Genes whose perturbation gives this phenotype (4):
- gld-1 (Female germline-specific tumor suppressor gld-1): (allele) WBPaper00035201
- rax-2: (allele) WBPaper00027335
- egl-5 (Homeobox protein egl-5): (allele) WBPaper00000635
- lin-22 (Helix-loop-helix protein lin-22): (allele) WBPaper00056582

Phenotype: ectopic neuron
Animals exhibit one or more neurons in locations not normally found in controls.
Identifier: WBPhenotype:0002496
Parent terms: is a neuron positioning variant; is a ectopic cell
